Organism: Homo sapiens
Source: miEAA, GO Annotations indirect mature

microRNAs (40):
hsa-miR-1-3p, hsa-miR-1236-3p, hsa-miR-1299, hsa-miR-1468-3p, hsa-miR-196a-5p, hsa-miR-196b-5p, hsa-miR-19a-3p, hsa-miR-19b-3p, hsa-miR-203a-3p, hsa-miR-206, hsa-miR-212-3p, hsa-miR-331-5p, hsa-miR-3646, hsa-miR-3927-3p, hsa-miR-4639-3p, hsa-miR-4778-3p, hsa-miR-4782-5p, hsa-miR-507, hsa-miR-516b-5p, hsa-miR-548aj-5p, hsa-miR-548aw, hsa-miR-548f-5p, hsa-miR-548g-5p, hsa-miR-548x-5p, hsa-miR-557,
hsa-miR-5681b, hsa-miR-5706, hsa-miR-586, hsa-miR-6124, hsa-miR-613, hsa-miR-627-3p, hsa-miR-6505-5p, hsa-miR-6509-5p, hsa-miR-651-3p, hsa-miR-6515-3p, hsa-miR-6831-5p, hsa-miR-7-1-3p, hsa-miR-7850-5p, hsa-miR-8064, hsa-miR-9-5p

microRNA set: relaxation of skeletal muscle (GO:0090076)
